Organism: Homo sapiens
Source: TransmiR v3, ChIP-seq

Level 1: binding at a predicted promoter (251):
hsa-mir-548x, hsa-mir-335, hsa-mir-3913-2, hsa-mir-550a-3, hsa-mir-1469, hsa-mir-3180-2, hsa-mir-6511a-2, hsa-mir-4734, hsa-mir-1301, hsa-mir-1183, hsa-mir-4514, hsa-mir-4712, hsa-mir-6716, hsa-mir-4325, hsa-mir-4638, hsa-mir-3692, hsa-mir-11401, hsa-mir-4496, hsa-mir-10395, hsa-mir-1206, hsa-mir-4525, hsa-mir-375, hsa-mir-4263, hsa-mir-652, hsa-mir-7705,
hsa-mir-4772, hsa-mir-939, hsa-mir-9-1, hsa-mir-550a-2, hsa-mir-337, hsa-mir-9903, hsa-mir-33b, hsa-mir-1343, hsa-mir-1228, hsa-mir-6132, hsa-mir-425, hsa-mir-564, hsa-mir-1304, hsa-mir-4500, hsa-mir-3202-1, hsa-mir-6786, hsa-mir-6773, hsa-mir-6777, hsa-mir-4706, hsa-mir-3665, hsa-mir-6077, hsa-mir-3180-5, hsa-mir-5580, hsa-mir-6770-2, hsa-mir-4710,
hsa-mir-6834, hsa-mir-7976, hsa-mir-451a, hsa-mir-23b, hsa-mir-9-2, hsa-mir-12136, hsa-mir-1286, hsa-mir-4664, hsa-mir-8066, hsa-mir-149, hsa-mir-6859-3, hsa-mir-3180-3, hsa-mir-3128, hsa-mir-1184-2, hsa-mir-6835, hsa-mir-4276, hsa-mir-6724-1, hsa-mir-661, hsa-mir-1199, hsa-mir-9851, hsa-mir-7-2, hsa-mir-139, hsa-mir-10397, hsa-mir-4754, hsa-mir-4690,
hsa-mir-4488, hsa-mir-4732, hsa-mir-3137, hsa-mir-4741, hsa-mir-4716, hsa-mir-21, hsa-mir-4680, hsa-mir-4441, hsa-mir-6815, hsa-mir-6737, hsa-mir-5047, hsa-mir-33a, hsa-mir-6821, hsa-mir-4486, hsa-mir-1271, hsa-mir-10b, hsa-mir-7846, hsa-mir-3940, hsa-mir-5584, hsa-mir-4422, hsa-mir-612, hsa-mir-873, hsa-mir-10401, hsa-mir-4451, hsa-mir-6871,
hsa-mir-1233-2, hsa-mir-1252, hsa-mir-101-1, hsa-mir-3124, hsa-mir-1205, hsa-mir-4256, hsa-mir-4660, hsa-mir-195, hsa-mir-7854, hsa-mir-3610, hsa-mir-4735, hsa-mir-4647, hsa-mir-1294, hsa-mir-3143, hsa-mir-6765, hsa-mir-3180-4, hsa-mir-6892, hsa-mir-3133, hsa-mir-10396b, hsa-mir-4674, hsa-mir-138-1, hsa-mir-6787, hsa-mir-26a-1, hsa-mir-649, hsa-mir-6073,
hsa-mir-6724-3, hsa-mir-10394, hsa-mir-4440, hsa-mir-1247, hsa-mir-4761, hsa-mir-6849, hsa-mir-6859-2, hsa-mir-378i, hsa-mir-6859-1, hsa-mir-4464, hsa-mir-5693, hsa-mir-7109, hsa-mir-593, hsa-mir-5696, hsa-mir-6721, hsa-mir-4726, hsa-mir-597, hsa-mir-7156, hsa-mir-4516, hsa-mir-10399, hsa-mir-373, hsa-mir-3178, hsa-mir-592, hsa-mir-4508, hsa-mir-4749,
hsa-mir-6504, hsa-mir-4420, hsa-mir-3975, hsa-mir-4804, hsa-mir-4480, hsa-mir-144, hsa-mir-3908, hsa-mir-8075, hsa-mir-2467, hsa-mir-3200, hsa-mir-4669, hsa-mir-4668, hsa-mir-6785, hsa-mir-3134, hsa-mir-5087, hsa-mir-1225, hsa-mir-4667, hsa-mir-1179, hsa-mir-6825, hsa-mir-605, hsa-mir-1184-1, hsa-mir-3614, hsa-mir-1233-1, hsa-mir-3616, hsa-mir-3671,
hsa-mir-4645, hsa-mir-876, hsa-mir-6784, hsa-mir-616, hsa-mir-614, hsa-mir-3978, hsa-mir-1244-1, hsa-mir-12130, hsa-mir-1471, hsa-mir-3199-2, hsa-mir-5189, hsa-mir-3913-1, hsa-mir-185, hsa-mir-6829, hsa-mir-548aw, hsa-mir-26b, hsa-mir-4435-1, hsa-mir-24-1, hsa-mir-601, hsa-mir-6090, hsa-mir-4736, hsa-mir-7150, hsa-mir-191, hsa-mir-5004, hsa-mir-1207,
hsa-mir-3162, hsa-mir-372, hsa-mir-12122, hsa-mir-5692c-2, hsa-mir-497, hsa-mir-6131, hsa-mir-4520-2, hsa-mir-5093, hsa-mir-6081, hsa-mir-3185, hsa-mir-342, hsa-mir-6724-4, hsa-mir-548aq, hsa-mir-326, hsa-mir-2355, hsa-mir-9-3, hsa-mir-12127, hsa-mir-10522, hsa-mir-3943, hsa-mir-7155, hsa-mir-1303, hsa-mir-1288, hsa-mir-665, hsa-mir-3648-1, hsa-mir-451b,
hsa-mir-4517, hsa-mir-6724-2, hsa-mir-4714, hsa-mir-3145, hsa-mir-3064, hsa-mir-1181, hsa-mir-4746, hsa-mir-548u, hsa-mir-6068, hsa-mir-6874, hsa-mir-5194, hsa-mir-1913, hsa-mir-1234, hsa-mir-8055, hsa-mir-563, hsa-mir-1284, hsa-mir-27b, hsa-mir-6762, hsa-mir-12116, hsa-mir-7845, hsa-mir-3180-1, hsa-mir-760, hsa-mir-636, hsa-mir-371a, hsa-mir-548f-3,
hsa-mir-1255a

Level 2: binding at a promoter supported by high-throughput data (336):
hsa-let-7a-1, hsa-let-7d, hsa-let-7f-1, hsa-let-7f-2, hsa-let-7i, hsa-mir-103a-1, hsa-mir-106b, hsa-mir-1178, hsa-mir-1180, hsa-mir-1204, hsa-mir-1226, hsa-mir-1227, hsa-mir-1236, hsa-mir-1243, hsa-mir-1254-1, hsa-mir-1255b-2, hsa-mir-1256, hsa-mir-1258, hsa-mir-1266, hsa-mir-1273d, hsa-mir-1273f, hsa-mir-1273g, hsa-mir-1278, hsa-mir-1285-1, hsa-mir-1289-1,
hsa-mir-1290, hsa-mir-1292, hsa-mir-1293, hsa-mir-1296, hsa-mir-1302-5, hsa-mir-1305, hsa-mir-1306, hsa-mir-1307, hsa-mir-130b, hsa-mir-1322, hsa-mir-140, hsa-mir-1537, hsa-mir-1539, hsa-mir-15a, hsa-mir-16-1, hsa-mir-17, hsa-mir-182, hsa-mir-183, hsa-mir-18a, hsa-mir-1908, hsa-mir-1914, hsa-mir-193a, hsa-mir-19a, hsa-mir-19b-1, hsa-mir-20a,
hsa-mir-2116, hsa-mir-2277, hsa-mir-2278, hsa-mir-25, hsa-mir-28, hsa-mir-2909, hsa-mir-301a, hsa-mir-301b, hsa-mir-30b, hsa-mir-30c-1, hsa-mir-30d, hsa-mir-30e, hsa-mir-3115, hsa-mir-3121, hsa-mir-3122, hsa-mir-3127, hsa-mir-3130-2, hsa-mir-3132, hsa-mir-3140, hsa-mir-3146, hsa-mir-3150a, hsa-mir-3155a, hsa-mir-3157, hsa-mir-3160-1, hsa-mir-3163,
hsa-mir-3173, hsa-mir-3177, hsa-mir-3179-1, hsa-mir-3179-4, hsa-mir-3198-2, hsa-mir-320a, hsa-mir-320b-2, hsa-mir-324, hsa-mir-340, hsa-mir-3605, hsa-mir-3613, hsa-mir-3618, hsa-mir-3620, hsa-mir-3651, hsa-mir-3652, hsa-mir-3654, hsa-mir-3655, hsa-mir-3656, hsa-mir-3657, hsa-mir-3658, hsa-mir-3659, hsa-mir-365b, hsa-mir-3677, hsa-mir-3680-1, hsa-mir-3680-2,
hsa-mir-3686, hsa-mir-371b, hsa-mir-378d-2, hsa-mir-378e, hsa-mir-3912, hsa-mir-3916, hsa-mir-3917, hsa-mir-3936, hsa-mir-3939, hsa-mir-3942, hsa-mir-424, hsa-mir-4257, hsa-mir-4258, hsa-mir-4285, hsa-mir-4315-1, hsa-mir-4315-2, hsa-mir-4427, hsa-mir-4444-1, hsa-mir-4447, hsa-mir-4449, hsa-mir-4453, hsa-mir-4458, hsa-mir-4467, hsa-mir-4470, hsa-mir-4482,
hsa-mir-4498, hsa-mir-449a, hsa-mir-449b, hsa-mir-449c, hsa-mir-4503, hsa-mir-4504, hsa-mir-450a-1, hsa-mir-450a-2, hsa-mir-450b, hsa-mir-4515, hsa-mir-4519, hsa-mir-454, hsa-mir-4632, hsa-mir-4633, hsa-mir-4641, hsa-mir-4642, hsa-mir-4644, hsa-mir-4646, hsa-mir-4651, hsa-mir-4653, hsa-mir-4657, hsa-mir-4659a, hsa-mir-4666a, hsa-mir-4673, hsa-mir-4677,
hsa-mir-4695, hsa-mir-4707, hsa-mir-4720, hsa-mir-4722, hsa-mir-4723, hsa-mir-4725, hsa-mir-4727, hsa-mir-4730, hsa-mir-4738, hsa-mir-4742, hsa-mir-4744, hsa-mir-4745, hsa-mir-4748, hsa-mir-4750, hsa-mir-4751, hsa-mir-4755, hsa-mir-4762, hsa-mir-4765, hsa-mir-4766, hsa-mir-4771-2, hsa-mir-4774, hsa-mir-4781, hsa-mir-4793, hsa-mir-4800, hsa-mir-499a,
hsa-mir-5000, hsa-mir-5001, hsa-mir-5009, hsa-mir-5010, hsa-mir-503, hsa-mir-5089, hsa-mir-5090, hsa-mir-5091, hsa-mir-5094, hsa-mir-5095, hsa-mir-542, hsa-mir-544b, hsa-mir-548a-3, hsa-mir-548ac, hsa-mir-548al, hsa-mir-548ar, hsa-mir-548at, hsa-mir-548b, hsa-mir-548bb, hsa-mir-548d-1, hsa-mir-548h-1, hsa-mir-548l, hsa-mir-550a-1, hsa-mir-551b, hsa-mir-553,
hsa-mir-558, hsa-mir-5581, hsa-mir-5582, hsa-mir-5588, hsa-mir-559, hsa-mir-561, hsa-mir-562, hsa-mir-567, hsa-mir-5688, hsa-mir-5690, hsa-mir-5692b, hsa-mir-5695, hsa-mir-5697, hsa-mir-576, hsa-mir-577, hsa-mir-5787, hsa-mir-579, hsa-mir-586, hsa-mir-589, hsa-mir-590, hsa-mir-591, hsa-mir-6070, hsa-mir-6075, hsa-mir-6079, hsa-mir-6084,
hsa-mir-609, hsa-mir-611, hsa-mir-6124, hsa-mir-619, hsa-mir-621, hsa-mir-626, hsa-mir-628, hsa-mir-629, hsa-mir-638, hsa-mir-640, hsa-mir-643, hsa-mir-647, hsa-mir-648, hsa-mir-6501, hsa-mir-6508, hsa-mir-6511a-1, hsa-mir-6511b-1, hsa-mir-6511b-2, hsa-mir-6512, hsa-mir-6513, hsa-mir-6515, hsa-mir-6516, hsa-mir-664a, hsa-mir-664b, hsa-mir-6719,
hsa-mir-6727, hsa-mir-6728, hsa-mir-6729, hsa-mir-6733, hsa-mir-6734, hsa-mir-6741, hsa-mir-6745, hsa-mir-6752, hsa-mir-6758, hsa-mir-6759, hsa-mir-676, hsa-mir-6761, hsa-mir-6766, hsa-mir-6767, hsa-mir-6768, hsa-mir-6769a, hsa-mir-6770-1, hsa-mir-6770-3, hsa-mir-6772, hsa-mir-6775, hsa-mir-6776, hsa-mir-6778, hsa-mir-6780a, hsa-mir-6780b, hsa-mir-6783,
hsa-mir-6789, hsa-mir-6793, hsa-mir-6797, hsa-mir-6802, hsa-mir-6803, hsa-mir-6804, hsa-mir-6806, hsa-mir-6807, hsa-mir-6812, hsa-mir-6816, hsa-mir-6817, hsa-mir-6822, hsa-mir-6827, hsa-mir-6830, hsa-mir-6831, hsa-mir-6832, hsa-mir-6833, hsa-mir-6837, hsa-mir-6838, hsa-mir-6839, hsa-mir-6840, hsa-mir-6846, hsa-mir-6848, hsa-mir-6854, hsa-mir-6857,
hsa-mir-6862-1, hsa-mir-6862-2, hsa-mir-6866, hsa-mir-6867, hsa-mir-6868, hsa-mir-6873, hsa-mir-6875, hsa-mir-6878, hsa-mir-6879, hsa-mir-6882, hsa-mir-6883, hsa-mir-6889, hsa-mir-6893, hsa-mir-7-1, hsa-mir-7106, hsa-mir-7110, hsa-mir-7111, hsa-mir-7161, hsa-mir-762, hsa-mir-7704, hsa-mir-7856, hsa-mir-7974, hsa-mir-8057, hsa-mir-8072, hsa-mir-8082,
hsa-mir-877, hsa-mir-921, hsa-mir-922, hsa-mir-92a-1, hsa-mir-92b, hsa-mir-93, hsa-mir-940, hsa-mir-942, hsa-mir-943, hsa-mir-96, hsa-mir-98

Transcription factor: L3MBTL2 (L3MBTL histone methyl-lysine binding protein 2)
